# photoreceptor cell morphogenesis

Organism: Danio rerio
Source: FishEnrichr library Phenotype GeneRIF Predicted zscore
Set type: genes predicted for the term from their co-expression with genes already linked to it

Genes (55):
ahi1, aldh1a2, aspm, bbs7, brca2, casp2, cc2d2a, cdc14aa, cdkl1, cep290, cep72, cetn4, cfap298, cfap53, cftr, cpap, daw1, dmrt1, dnaaf4, drc4, dzip1l, elavl2, elovl4b, esco2, fabp7a,
foxj1a, gja1b, gsdf, hmmr, ift56, ift88, irag2, itgb8, kif11, kif17, map9, mlc1, mmp9, nptx2a, nusap1, odad3, opn1sw2, pgr, piwil1, prok2, racgap1, rnf213a, ruvbl2, sema6d, slc2a10,
slc4a4a, stk36, sycp1, tmem67, ttll3
